Organism: Gallus gallus
Source: Gene Ontology annotations
Aspect: biological process
Evidence codes: IBA biological aspect of ancestor; IEA electronic annotation

Genes annotated directly (2):
- HACD2 (3-hydroxyacyl-CoA dehydratase 2): involved in, IBA; IEA
- KDSR (3-ketodihydrosphingosine reductase): involved in, IEA; IBA

Genes annotated directly: involved in, IEA (5):
- DEGS1
- B3GNT5 (UDP-GlcNAc:betaGal beta-1,3-N-acetylglucosaminyltransferase 5)
- CERS1 (ceramide synthase 1)
- DEGS2
- ACER1 (alkaline ceramidase 1)

Genes annotated directly: involved in, IBA (5):
HACD3 ELOVL2 ELOVL5 HACD1 HACD4

Further genes annotated to more specific terms (40):
ACER2, ACER3, AGK, ASAH1, B4GALT4, B4GALT5, B4GALT6, CERS2, CERS3, CERS4, CERS4L, CERS5, CERS6, CERT1, FA2H, GAL3ST1, OSBP, PNPLA1, PNPLA1L, SAMD8, SGMS1, SGMS2, SMPD1, SMPD2, SMPD4,
SPHK1, SPTLC1, SPTLC3, SPTSSA, SPTSSBL, ST3GAL2, ST3GAL3, ST6GALNAC4, ST6GALNAC5, ST6GALNAC6, ST8SIA6, TLCD3B, TM9SF2, UGCG, UGT8L

GO term: sphingolipid biosynthetic process
The chemical reactions and pathways resulting in the formation of sphingolipids, any of a class of lipids containing the long-chain amine diol sphingosine or a closely related base (a sphingoid).
Identifier: GO:0030148
Synonyms: sphingolipid anabolism; sphingolipid biosynthesis; sphingolipid formation; sphingolipid synthesis
Parent terms: is a sphingolipid metabolic process; is a lipid biosynthetic process
Child terms with annotated genes: sphingomyelin biosynthetic process (7); glycosphingolipid biosynthetic process (16); ceramide biosynthetic process (38); sphingoid biosynthetic process (8)
